# Adenocarcinoma, Gastric

Organism: Homo sapiens
Source: miEAA, HMDD precursor

microRNAs (38):
hsa-let-7c, hsa-mir-100, hsa-mir-106a, hsa-mir-107, hsa-mir-127, hsa-mir-143, hsa-mir-145, hsa-mir-155, hsa-mir-15a, hsa-mir-16-1, hsa-mir-17, hsa-mir-193a, hsa-mir-203a, hsa-mir-205, hsa-mir-20a, hsa-mir-20b, hsa-mir-21, hsa-mir-216b, hsa-mir-223, hsa-mir-23a, hsa-mir-25, hsa-mir-299, hsa-mir-302b, hsa-mir-30a, hsa-mir-31,
hsa-mir-320a, hsa-mir-34a, hsa-mir-372, hsa-mir-375, hsa-mir-381, hsa-mir-449a, hsa-mir-455, hsa-mir-483, hsa-mir-486-1, hsa-mir-601, hsa-mir-671, hsa-mir-93, hsa-mir-96
